Organism: Rattus norvegicus
Source: miEAA, GO Annotations indirect mature

microRNAs (1):
rno-miR-187-3p

microRNA set: negative regulation of DNA methylation-dependent heterochromatin formation (GO:0090310)
